OMIM Gene-Disease Associations
Organism: Homo sapiens
Source: Harmonizome
Disease- or phenotype-causing gene mutations for heritable human diseases or phenotypes curated from biomedical publications

## {diabetes mellitus, insulin-dependent, 17}
Genes: IDDM17

## [leptin serum levels qtl1]
Genes: LEPQTL1

## hyperuricemic nephropathy, familial juvenile 1
Genes: UMOD

## {melanoma, cutaneous malignant, 2}
Genes: CDKN2A

## spinal muscular atrophy, distal, congenital nonprogressive
Genes: TRPV4

## ?spermatogenic failure 13
Genes: TAF4B

## darier disease
Genes: ATP2A2

## {hypertension, essential, susceptibility to, 7}
Genes: HYT7

## adenocarcinoma, ovarian, somatic
Genes: PRKN

## chronic granulomatous disease, x-linked
Genes: CYBB

## {diabetes mellitus, insulin-dependent, 5}
Genes: SUMO4

## deafness, autosomal dominant 24
Genes: DFNA24

## hypoparathyroidism, autosomal dominant
Genes: PTH

## pancreatic agenesis 2
Genes: PTF1A

## combined oxidative phosphorylation deficiency 13
Genes: PNPT1

## [blood group, xg system]
Genes: XG

## methemoglobinemia, type ii
Genes: CYB5R3

## mental retardation, truncal obesity, retinal dystrophy, and micropenis
Genes: INPP5E

## ichthyosis, congenital, autosomal recessive 3
Genes: ALOXE3

## {bulimia nervosa, age of onset of weight loss in}
Genes: BDNF

## deafness, autosomal recessive 24
Genes: RDX

## [cholesterol level qtl 1]
Genes: CLQTL1

## mental retardation, autosomal dominant 8
Genes: GRIN1

## failure of tooth eruption, primary
Genes: PTH1R

## vertical talus, congenital
Genes: HOXD10

## cholestasis, progressive familial intrahepatic 1
Genes: ATP8B1

## gracile bone dysplasia
Osteocraniostenosis is a lethal skeletal dysplasia characterized by a cloverleaf skull anomaly, facial dysmorphism, limb shortness, splenic hypo/aplasia and radiological anomalies including thin tubular bones with flared metaphyses and deficient calvarial mineralization. (Orphanet Rare Disease Ontology, Orphanet_2763)
Genes: FAM111A

## t-cell immunodeficiency, recurrent infections, autoimmunity, and cardiac malformations
Genes: STK4

## glycogen storage disease ii
A glycogen storage disease that has_material_basis_in deficiency of the lysosomal acid alpha-glucosidase enzyme resulting in damage to muscle and nerve cells due to an accumulation of glycogen in the lysosome. (Human Disease Ontology, DOID_2752)
Genes: GAA

## mental retardation, autosomal dominant 31
Genes: PURA

